Relations of Homo sapiens HIC1 in MSigDB transcription factor motif sets, through Pathway Commons

HIC1 has its expression controlled by EGR1; EGR2; EGR3; ELF2; ETS1; GATA1; GTF3A; MEIS1; NFE2L1; NR1H3; PAX4; SP1; TCF3; TFAP2A; TFAP2C; TP53 [PMID 16301995]; ZEB1.